GO term: COP9 signalosome
Species: Macaca mulatta
Database: Gene Ontology annotations
Description: A protein complex that catalyzes the deneddylation of proteins, including the cullin component of SCF ubiquitin E3 ligase; deneddylation increases the activity of cullin family ubiquitin ligases. The signalosome is involved in many regulatory process, including some which control development, in many species; also regulates photomorphogenesis in plants; in many species its subunits are highly similar to those of the proteasome.
Identifier: GO:0008180
Synonyms: COP9 complex; CSN
Parent terms: is a nuclear protein-containing complex
Aspect: cellular component
Evidence codes: IBA biological aspect of ancestor; IEA electronic annotation

Genes annotated directly (2):
- COPS3 (COP9 signalosome subunit 3): part of, IEA; IBA
- COPS7B (COP9 signalosome subunit 7B): part of, IEA; IBA

Genes annotated directly: part of, IBA; IEA (5):
COPS4, COPS5, COPS6, COPS7A, GPS1

Genes annotated directly: part of, IEA (5):
THEMIS, PLCG1, GRB2, COPS8, TESPA1

Genes annotated directly: colocalizes with, IEA (15):
- AMOTL1 (angiomotin like 1)
- TMOD1 (tropomodulin 1)
- DYNLL1 (dynein light chain LC8-type 1)
- HSPA5 (heat shock protein family A (Hsp70) member 5)
- DOCK7 (dedicator of cytokinesis 7)
- WDR6 (WD repeat domain 6)
- MYH9 (myosin heavy chain 9)
- NCKIPSD (NCK interacting protein with SH3 domain)
- FLOT1 (flotillin 1)
- EPB41L2 (erythrocyte membrane protein band 4.1 like 2)
- HSPA1L (heat shock protein family A (Hsp70) member 1 like)
- HSP90AB1 (heat shock protein 90 alpha family class B member 1)
- AMOT (angiomotin)
- DCAF1 (DDB1 and CUL4 associated factor 1)
- BASP1 (brain abundant membrane attached signal protein 1)

Genes annotated directly: part of, IBA (4):
COPS2, GRAP, LOC699342, SLA
